hair disease
Rattus norvegicus, Rat Genome Database disease ontology annotations

An integumentary system disease that is located in hair.

Identifier: DOID:421
Synonyms: hair diseases
Parent terms: is a integumentary system disease; is a skin disease
Child terms with annotated genes: monilethrix (3); Bamforth-Lazarus syndrome (2); Bjornstad syndrome (1); brachycephaly, trichomegaly, and developmental delay (1); inflammatory poikiloderma with hair abnormalities and acral keratoses (1); trichorhinophalangeal syndrome type III (1); Naxos disease (3); trichohepatoenteric syndrome (3); trichodontoosseous syndrome (1); familial isolated trichomegaly (53); familial woolly hair syndrome (6); pure hair and nail ectodermal dysplasia (2); photosensitive trichothiodystrophy 1 (4); trichorhinophalangeal syndrome type I (1); Menkes disease (3); hypertrichosis (65); folliculitis (2); hypotrichosis (149); Pili Torti (1); Hirsutism (56); Uncombable Hair Syndrome (3); Pseudofolliculitis Barbae (1); MICROCEPHALY, DEVELOPMENTAL DELAY, AND BRITTLE HAIR SYNDROME (1); Trichohepatoneurodevelopmental Syndrome (1); Curly Hair-Ankyloblepharon-Nail Dysplasia Syndrome (1)
Further genes annotated only to more specific terms: 315
Evidence codes: ISO sequence orthology

Genes annotated directly (5):
- Krt81 (keratin 81): susceptibility, ISO PMID:9402962
- Eif2ak4 (eukaryotic translation initiation factor 2 alpha kinase 4): ISO from CTD PMID:21239484
- Krt86 (keratin 86): susceptibility, ISO PMID:9241275
- Arg1 (arginase 1): ISO from CTD PMID:21239484
- Shoc2 (SHOC2 leucine-rich repeat scaffold protein): ISO from CTD PMID:19684605
